Organism: Rattus norvegicus
Source: DrugCentral

Targets (5):
- Drd4 (dopamine receptor D4): antagonist; pKi 7.3; gpcr
- Htr7 (5-hydroxytryptamine receptor 7): agonist; pKi 7.8; gpcr
- Htr6 (5-hydroxytryptamine receptor 6): agonist; pKi 6.8; gpcr
- Htr2a (5-hydroxytryptamine receptor 2A): agonist; pKi 7.7; gpcr
- Drd2 (dopamine receptor D2): agonist; pKi 9.7; gpcr

Compound: aripiprazole lauroxil
